Organism: Homo sapiens
Source: miEAA, GO Annotations indirect mature

microRNAs (54):
hsa-miR-4652-5p, hsa-miR-4664-5p, hsa-miR-301a-3p, hsa-miR-4295, hsa-miR-548a-3p, hsa-miR-6766-5p, hsa-miR-7110-5p, hsa-miR-3666, hsa-miR-19b-3p, hsa-miR-6810-5p, hsa-miR-6842-5p, hsa-miR-548f-3p, hsa-miR-520d-5p, hsa-miR-3144-5p, hsa-miR-6721-5p, hsa-miR-4447, hsa-miR-612, hsa-miR-524-5p, hsa-miR-548ar-3p, hsa-miR-608, hsa-miR-6737-5p, hsa-miR-6819-5p, hsa-miR-301b-3p, hsa-miR-6752-5p, hsa-miR-3187-5p,
hsa-miR-130b-3p, hsa-miR-564, hsa-miR-92b-5p, hsa-miR-5189-5p, hsa-miR-491-5p, hsa-miR-342-5p, hsa-miR-4651, hsa-miR-6803-5p, hsa-miR-92a-2-5p, hsa-miR-4731-5p, hsa-miR-6747-5p, hsa-miR-6835-5p, hsa-miR-4472, hsa-miR-130a-3p, hsa-miR-891a-3p, hsa-miR-6756-5p, hsa-miR-3191-3p, hsa-miR-548e-3p, hsa-miR-210-3p, hsa-miR-4671-3p, hsa-miR-5589-5p, hsa-miR-6751-5p, hsa-miR-1285-3p, hsa-miR-19a-3p, hsa-miR-6860,
hsa-miR-548az-3p, hsa-miR-4463, hsa-miR-615-3p, hsa-miR-454-3p

microRNA set: positive regulation of ligase activity (GO:0051351)
